microRNA set: negative regulation of alpha-beta T cell differentiation
Species: Homo sapiens
Database: miEAA, miRPathDB GO Biological process mature

microRNAs (8):
hsa-miR-1179 hsa-miR-153-3p hsa-miR-21-5p hsa-miR-29b-1-5p hsa-miR-4467 hsa-miR-503-3p hsa-miR-595 hsa-miR-9-5p
